Organism: Homo sapiens
Source: miEAA, GO Annotations indirect mature

microRNAs (135):
- hsa-miR-103b
- hsa-miR-10b-5p
- hsa-miR-1178-3p
- hsa-miR-1250-3p
- hsa-miR-1291
- hsa-miR-145-5p
- hsa-miR-149-5p
- hsa-miR-150-5p
- hsa-miR-153-5p
- hsa-miR-15a-5p
- hsa-miR-15b-5p
- hsa-miR-16-5p
- hsa-miR-181a-2-3p
- hsa-miR-181a-5p
- hsa-miR-1825
- hsa-miR-186-5p
- hsa-miR-192-5p
- hsa-miR-195-5p
- hsa-miR-208a-5p
- hsa-miR-208b-5p
- hsa-miR-2115-5p
- hsa-miR-2116-3p
- hsa-miR-23b-3p
- hsa-miR-24-3p
- hsa-miR-29a-5p
- hsa-miR-30a-5p
- hsa-miR-30b-5p
- hsa-miR-30c-5p
- hsa-miR-30d-5p
- hsa-miR-30e-5p
- hsa-miR-3121-3p
- hsa-miR-3136-3p
- hsa-miR-3140-3p
- hsa-miR-3149
- hsa-miR-3162-3p
- hsa-miR-3173-5p
- hsa-miR-3189-5p
- hsa-miR-324-5p
- hsa-miR-329-3p
- hsa-miR-3617-5p
- hsa-miR-362-3p
- hsa-miR-3659
- hsa-miR-376a-3p
- hsa-miR-376b-3p
- hsa-miR-377-3p
- hsa-miR-377-5p
- hsa-miR-382-5p
- hsa-miR-3920
- hsa-miR-3922-5p
- hsa-miR-424-5p
- hsa-miR-4269
- hsa-miR-4469
- hsa-miR-450b-3p
- hsa-miR-4524a-5p
- hsa-miR-4524b-5p
- hsa-miR-4645-5p
- hsa-miR-4651
- hsa-miR-4655-3p
- hsa-miR-4673
- hsa-miR-4691-5p
- hsa-miR-4713-3p
- hsa-miR-4713-5p
- hsa-miR-4719
- hsa-miR-4721
- hsa-miR-4727-5p
- hsa-miR-4755-3p
- hsa-miR-4758-3p
- hsa-miR-4769-3p
- hsa-miR-484
- hsa-miR-497-5p
- hsa-miR-5006-5p
- hsa-miR-503-5p
- hsa-miR-5088-5p
- hsa-miR-5093
- hsa-miR-512-3p
- hsa-miR-516a-3p
- hsa-miR-516b-3p
- hsa-miR-5195-5p
- hsa-miR-532-3p
- hsa-miR-545-3p
- hsa-miR-548ag
- hsa-miR-548ai
- hsa-miR-548ba
- hsa-miR-5580-5p
- hsa-miR-5586-3p
- hsa-miR-5586-5p
- hsa-miR-5699-5p
- hsa-miR-570-5p
- hsa-miR-593-5p
- hsa-miR-603
- hsa-miR-6075
- hsa-miR-608
- hsa-miR-6086
- hsa-miR-619-5p
- hsa-miR-630
- hsa-miR-638
- hsa-miR-641
- hsa-miR-646
- hsa-miR-6506-5p
- hsa-miR-6509-3p
- hsa-miR-6512-3p
- hsa-miR-655-5p
- hsa-miR-664a-3p
- hsa-miR-6715b-5p
- hsa-miR-6720-5p
- hsa-miR-6732-5p
- hsa-miR-6749-3p
- hsa-miR-6752-5p
- hsa-miR-6756-5p
- hsa-miR-6758-3p
- hsa-miR-6766-5p
- hsa-miR-6769a-3p
- hsa-miR-6775-3p
- hsa-miR-6792-3p
- hsa-miR-6799-3p
- hsa-miR-6803-3p
- hsa-miR-6806-5p
- hsa-miR-6814-5p
- hsa-miR-6817-5p
- hsa-miR-6818-5p
- hsa-miR-6821-3p
- hsa-miR-6832-3p
- hsa-miR-6838-5p
- hsa-miR-6842-5p
- hsa-miR-6849-3p
- hsa-miR-6851-3p
- hsa-miR-7106-3p
- hsa-miR-7110-5p
- hsa-miR-7155-3p
- hsa-miR-7162-5p
- hsa-miR-769-3p
- hsa-miR-8485
- hsa-miR-874-5p
- hsa-miR-875-3p
- hsa-miR-99a-5p

microRNA set: calmodulin-dependent protein phosphatase activity (GO:0033192)
